Organism: Rattus norvegicus
Source: Gene Ontology annotations
Aspect: biological process
Evidence codes: IMP mutant phenotype

Genes annotated directly (1):
- Cdk5 (cyclin-dependent kinase 5): involved in, IMP (occurs in hippocampal neuron) PMID:23699505

GO term: positive regulation of presynaptic cytosolic calcium concentration
Any process that increases the concentration of calcium ions in the presynaptic cytosol.
Identifier: GO:0099533
Parent terms: is a positive regulation of cytosolic calcium ion concentration
